Norovirus Hu/GII-4/CGMH14/2007/TW full_polyprotein 1..1699
Homo sapiens, Enrichr library Virus-Host PPI P-HIPSTer 2020

Set type: human proteins that interact, or are predicted to interact, with a virus or viral protein
Resource: http://phipster.org/

Genes (53):
ABL1, APP, ATM, BAG3, BRCA1, CALR, CBX5, CD8A, CDK2, CSNK2A1, CTNNB1, CUL1, CUL3, DIAPH1, EP300, ESR1, EVL, EZR, F2, FASLG, FN1, GRB2, GSK3B, HSP90AA1, HSP90AB1,
LILRB1, MSN, NPM1, PFAS, PKM, PLEC, SFN, SQSTM1, SRC, SRPK2, STAT1, STAT3, SUMO2, TAP2, TERF1, TERF2, TP53, TRAF2, TRIB3, VARS1, VCAM1, VCP, YWHAB, YWHAE, YWHAG,
YWHAH, YWHAQ, YWHAZ
